Organism: Homo sapiens
Source: Enrichr library DisGeNET
Set type: genes associated with a disease
Resource: https://www.disgenet.org

Genes (23):
- ACP5 (acid phosphatase 5, tartrate resistant)
- AK2 (adenylate kinase 2)
- ATM (ATM serine/threonine kinase)
- CDCA7 (cell division cycle associated 7)
- CTC1 (CST telomere replication complex component 1)
- DKC1 (dyskerin pseudouridine synthase 1)
- DNMT3B (DNA methyltransferase 3 beta)
- EPG5 (ectopic P-granules 5 autophagy tethering factor)
- HELLS (helicase, lymphoid specific)
- NHP2 (NHP2 ribonucleoprotein)
- NOP10 (NOP10 ribonucleoprotein)
- PARN (poly(A)-specific ribonuclease)
- RMRP (RNA component of mitochondrial RNA processing endoribonuclease)
- RTEL1 (regulator of telomere elongation helicase 1)
- SH2D1A (SH2 domain containing 1A)
- SMARCAL1 (SNF2 related chromatin remodeling annealing helicase 1)
- TERC (telomerase RNA component)
- TERT (telomerase reverse transcriptase)
- TINF2 (TERF1 interacting nuclear factor 2)
- USB1 (U6 snRNA biogenesis phosphodiesterase 1)
- WRAP53 (WD repeat containing antisense to TP53)
- XIAP (X-linked inhibitor of apoptosis)
- ZBTB24 (zinc finger and BTB domain containing 24)

Gene set: Cellular immunodeficiency
